Organism: Dictyostelium discoideum
Source: Gene Ontology annotations
Aspect: molecular function
Evidence codes: IBA biological aspect of ancestor; IEA electronic annotation

Genes annotated directly (2):
- DDB_G0282185 (RING zinc finger-containing protein): enables, IBA
- nosA (U box domain-containing protein): enables, IEA

GO term: ubiquitin-ubiquitin ligase activity
Isoenergetic transfer of ubiquitin from one protein to an existing ubiquitin chain via the reaction X-ubiquitin + Y-ubiquitin = Y-ubiquitin-ubiquitin + X, where both the X-ubiquitin and Y-ubiquitin-ubiquitin linkages are thioester bonds between the C-terminal glycine of ubiquitin and a sulfhydryl side group of a cysteine residue.
Identifier: GO:0034450
Synonyms: E4
Parent terms: is a ubiquitin protein ligase activity
